Organism: Homo sapiens
Source: miEAA, NPInter precursor

microRNAs (1):
- hsa-mir-421

microRNA set: ZC3H7B
